Xerostomia
Homo sapiens, Human Phenotype Ontology gene annotations

Dryness of the mouth due to salivary gland dysfunction.

Identifier: HP:0000217
Synonyms: Dry mouth; Dry mouth syndrome; Reduced salivation
Parent terms: is a Abnormality of salivation

Genes with this phenotype in their diseases (53):
- LRP12 (LDL receptor related protein 12): Amyotrophic lateral sclerosis (ORPHA:803, frequent)
- CCR6 (C-C motif chemokine receptor 6): Diffuse cutaneous systemic sclerosis (ORPHA:220393, frequent)
- TARDBP (TAR DNA binding protein): Amyotrophic lateral sclerosis (ORPHA:803, frequent)
- TP63 (tumor protein p63): ectrodactyly, ectodermal dysplasia, and cleft lip-palate syndrome 3 (OMIM:604292); EEC syndrome (ORPHA:1896, occasional)
- CCNF (cyclin F): Amyotrophic lateral sclerosis (ORPHA:803, frequent)
- FUS (FUS DNA/RNA binding protein): Amyotrophic lateral sclerosis (ORPHA:803, frequent)
- SOD1 (superoxide dismutase 1): Amyotrophic lateral sclerosis (ORPHA:803, frequent)
- VAPB (VAMP associated protein B and C): Amyotrophic lateral sclerosis (ORPHA:803, frequent)
- GSN (gelsolin): AGel amyloidosis (ORPHA:85448, frequent)
- CAV1 (caveolin 1): Diffuse cutaneous systemic sclerosis (ORPHA:220393, frequent)
- TREM2 (triggering receptor expressed on myeloid cells 2): Amyotrophic lateral sclerosis (ORPHA:803, frequent)
- IRF5 (interferon regulatory factor 5): Diffuse cutaneous systemic sclerosis (ORPHA:220393, frequent)
- CLDN10 (claudin 10): HELIX syndrome (OMIM:617671, 13/13)
- MAGEL2 (MAGE family member L2): Schaaf-Yang syndrome (ORPHA:398069, occasional)
- CFAP410 (cilia and flagella associated protein 410): Amyotrophic lateral sclerosis (ORPHA:803, frequent)
- SQSTM1 (sequestosome 1): Amyotrophic lateral sclerosis (ORPHA:803, frequent)
- ANG (angiogenin): Amyotrophic lateral sclerosis (ORPHA:803, frequent)
- DAO (D-amino acid oxidase): Amyotrophic lateral sclerosis (ORPHA:803, frequent)
- NOD2 (nucleotide binding oligomerization domain containing 2): Blau syndrome (ORPHA:90340, occasional); YAO SYNDROME (OMIM:617321)
- FIG4 (FIG4 phosphoinositide 5-phosphatase): Amyotrophic lateral sclerosis (ORPHA:803, frequent)
- ERBB4 (erb-b2 receptor tyrosine kinase 4): Amyotrophic lateral sclerosis (ORPHA:803, frequent)
- EDARADD (EDAR associated via death domain): ectodermal dysplasia 11B, hypohidrotic/hair/tooth type, autosomal recessive (OMIM:614941, 2/2)
- GLT8D1 (glycosyltransferase 8 domain containing 1): Amyotrophic lateral sclerosis (ORPHA:803, frequent)
- FGF10 (fibroblast growth factor 10): aplasia of lacrimal and salivary glands (OMIM:180920); lacrimoauriculodentodigital syndrome 3 (OMIM:620193, 1/2); Lacrimoauriculodentodigital syndrome (ORPHA:2363, frequent)
- UNC13A (unc-13 homolog A): Amyotrophic lateral sclerosis (ORPHA:803, frequent)
- ATXN2 (ataxin 2): Amyotrophic lateral sclerosis (ORPHA:803, frequent)
- ANXA11 (annexin A11): Amyotrophic lateral sclerosis (ORPHA:803, frequent)
- NEK1 (NIMA related kinase 1): Amyotrophic lateral sclerosis (ORPHA:803, frequent)
- LBR (lamin B receptor): Reynolds syndrome (ORPHA:779, frequent)
- VCP (valosin containing protein): Amyotrophic lateral sclerosis (ORPHA:803, frequent)
- CHMP2B (charged multivesicular body protein 2B): Amyotrophic lateral sclerosis (ORPHA:803, frequent)
- CHRM3 (cholinergic receptor muscarinic 3): prune belly syndrome (OMIM:100100, 6/6)
- OPTN (optineurin): Amyotrophic lateral sclerosis (ORPHA:803, frequent)
- ELOVL1 (ELOVL fatty acid elongase 1): ichthyotic keratoderma, spasticity, hypomyelination, and dysmorphic facial features (OMIM:618527, 1/2)
- SIM1 (SIM bHLH transcription factor 1): SIM1-related Prader-Willi-like syndrome (ORPHA:398079, occasional)
- MATR3 (matrin 3): Amyotrophic lateral sclerosis (ORPHA:803, frequent)
- CCN2 (cellular communication network factor 2): Diffuse cutaneous systemic sclerosis (ORPHA:220393, frequent)
- SCN9A (sodium voltage-gated channel alpha subunit 9): primary erythermalgia (OMIM:133020)
- DCTN1 (dynactin subunit 1): Amyotrophic lateral sclerosis (ORPHA:803, frequent)
- PRPH (peripherin): Amyotrophic lateral sclerosis (ORPHA:803, frequent)
- TAF15 (TATA-box binding protein associated factor 15): Amyotrophic lateral sclerosis (ORPHA:803, frequent)
- FGFR3 (fibroblast growth factor receptor 3): Lacrimoauriculodentodigital syndrome (ORPHA:2363, frequent)
- GLE1 (GLE1 RNA export mediator): Amyotrophic lateral sclerosis (ORPHA:803, frequent)
- HNRNPA1 (heterogeneous nuclear ribonucleoprotein A1): Amyotrophic lateral sclerosis (ORPHA:803, frequent)
- PFN1 (profilin 1): Amyotrophic lateral sclerosis (ORPHA:803, frequent)
- UBQLN2 (ubiquilin 2): Amyotrophic lateral sclerosis (ORPHA:803, frequent)
- PLD4 (phospholipase D family member 4): Systemic Lupus Erythematosus 18 (OMIM:621369, 1/1)
- SLC12A2 (solute carrier family 12 member 2): Kilquist syndrome (OMIM:619080, 1/1)
- NEFH (neurofilament heavy chain): Amyotrophic lateral sclerosis (ORPHA:803, frequent)
- HLA-DRB1 (major histocompatibility complex, class II, DR beta 1): Diffuse cutaneous systemic sclerosis (ORPHA:220393, frequent)
- TBK1 (TANK binding kinase 1): Amyotrophic lateral sclerosis (ORPHA:803, frequent)
- CHCHD10 (coiled-coil-helix-coiled-coil-helix domain containing 10): Amyotrophic lateral sclerosis (ORPHA:803, frequent)
- FGFR2 (fibroblast growth factor receptor 2): LADD syndrome 1 (OMIM:149730); Lacrimoauriculodentodigital syndrome (ORPHA:2363, frequent)
